MXD4 (MAX dimerization protein 4)
Homo sapiens, ChEA3 tissue library, lymphatic

Content: genes co-expressed with the factor in samples of this tissue

Co-expressed genes (300):
PACS2, STK11, AP2A2, CTBP1, CSNK1G2, MBD3, LEMD2, TMEM259, MAP3K11, OGFR, CAPN10, GIGYF1, SMARCD2, BTBD2, MIB2, ENGASE, PPP6R2, UPF1, TSC22D4, STRN4, TAOK2, TBKBP1, SLC12A9, LRCH4, RNF31,
LRRC47, MYO15B, INTS1, PKN1, POLRMT, NADK, RPS6KA4, TAF6L, EML3, SIPA1, ABHD17A, FHOD1, LLGL2, SH3GLB2, REXO1, PARP10, TMEM129, NELFB, SLC38A10, TRIM65, RABL6, PLEKHG5, ABHD16B, FKBP8, AKAP8L,
EHBP1L1, PHETA1, PCED1A, MAP2K2, PDLIM2, MAF1, UBXN6, GSDMD, GDPD5, PWWP2B, GRK2, GTPBP6, STK25, LZTR1, MINK1, NR5A1, HEXD, SCRIB, IFFO1, GNB2, RETREG2, SH3BP5L, ZBTB22, BRF1, ARFGAP1,
KLHL17, ATXN7L3, CDK2AP2P2, SSBP4, CACTIN, EGLN2, PPP1R12C, PARP12, DCAF15, INTS11, SNRNP70, ACAP3, EXOC3L1, ABTB1, BAP1, DVL1, CDC34, PTGES2, FAAP100, KIAA2013, DGKQ, MYO7B, CDK2AP2P3, C11orf68, GMEB2,
PHRF1, ATAD3B, CDK9, NPLOC4, TAF1C, BAG6, FLYWCH1, USF2, CTDSP1, USP19, MAN1B1, MTCH1, SHANK3, PHC2, SDF4, SENP3, NISCH, TMEM250, TECPR1, AMDHD2, MAP3K10, NPDC1, FZR1, PTDSS2, ALDH16A1,
RNPEPL1, NUDT18, PLEKHM2, INO80E, ARAP1, ATG16L2, ZCCHC3, FBRSL1, CCDC88B, ABCC5, ARHGEF40, EMID1, RAB11FIP3, KCTD2, PPP1R37, TMEM203, SPATA25, RGL2, LRFN2, FAM193B, SBNO2, EFHD2, TRIM28, TBC1D10B, PPP2R3B,
MAN2C1, PIEZO1, AC255361.1, TYSND1, RNPEP, FCGRT, TUBGCP6, HOMER3, TNRC18, ANAPC2, UBE2J2, PTGER4P2, RNF220, RETN, STAB1, OBSCN, MAP3K3, ZNF837, ARRDC2, OSBPL5, MAP4K2, NSMF, TLE5, KAT2A, ZNF513,
ZNF598, TMEM175, DUS1L, PTH1R, CENPB, ULK3, LDLRAP1, PGAP6, ZFTRAF1, VSTM2L, GPSM1, KIAA0930, VPS26B, PDE2A, ENTR1, TUBGCP2, MLLT6, INTS15, CCM2L, HIRA, SH2B1, SLC2A4RG, ARHGEF1, TNFRSF14, FHIP2B,
DCAF8, MLLT1, FASTK, SYMPK, CIC, AKAP17A, D2HGDH, TRIM11, PEX6, PPP2R5A, ARHGEF18, SIN3B, DAZAP1, CLCN7, LLGL1, SHARPIN, PTOV1, DYRK1B, DNM2, STMN3, CLPTM1L, INPPL1, RXRB, NPEPL1, RP11-958N24.1,
FBRS, RHOT2, ATP13A1, ZDHHC1, EPN1, IRF2BP1, RPS2, CCNL2, MKNK2, PKD1P1, KDM5C, MFSD12, SCAP, HK3, U2AF2, INPP5E, REPIN1, CAPN15, S100A12, EGFL7, AHDC1, MOGS, ARVCF, PIM3, DGAT1,
UBAC1, RASAL3, ZNF276, ANKRD13D, SGSM2, EVI5L, AGPAT3, ABR, PPP6R1, TSC2, DLST, HPCAL1, GAA, KIFC2, KMT2B, ACTR1B, CCDC61, MYO9B, DPP7, HRAS, NAGLU, CPSF1, PPP2R5B, ZNF517, ARHGAP45,
PLXNB2, IL34, ABLIM2, ABCA7, MAPK8IP3, P3H1, CTB-50L17.10, ZNF512B, TBX2, TBCD, ARRDC1, BRD9, ZNF444, CTDP1, RFNG, AP3D1, HDAC10, PTGER4P3, KB-1572G7.5, CIRBP, HDAC5, IRF3, LTBP3, WASH6P, NKD2
